# response to interleukin-4

Organism: Rattus norvegicus
Source: Gene Ontology annotations
Aspect: biological process
Evidence codes: IEP expression pattern; ISO sequence orthology; ISS sequence or structural similarity

Any process that results in a change in state or activity of a cell or an organism (in terms of movement, secretion, enzyme production, gene expression, etc.) as a result of an interleukin-4 stimulus.

Genes annotated directly (7):
- Cited1 (Cbp/p300 interacting transactivator with ED-rich tail 1): involved in, ISS; ISO
- Ccl11 (C-C motif chemokine ligand 11): involved in, IEP PMID:11071660
- Il1rn (interleukin 1 receptor antagonist): involved in, IEP PMID:8409406
- Jak3 (Janus kinase 3): involved in, ISO
- Adamts13 (ADAM metallopeptidase with thrombospondin type 1 motif, 13): involved in, IEP PMID:18433458
- Ctsb (cathepsin B): involved in, IEP PMID:18464888
- Stat5b (signal transducer and activator of transcription 5B): acts upstream of or within, ISO

Further genes annotated to more specific terms (32):
Alad, Arg1, Arg2, Cdk4, Coro1a, Dcstamp, Fasn, Gata3, Hsp90ab1, Hspa5, Il24, Il4, Il4r, Impdh2, Jak1, Keap1, Lef1, Mcm2, Mrc1, Nfil3, Pml, Rpl3, Rplp0, Rps2, Rufy4,
Shpk, Stat5a, Stat6, Tcf7, Tuba1b, Xbp1, Xcl1

Identifier: GO:0070670
Synonyms: response to IL-4
Parent terms: is a response to cytokine
Child terms with annotated genes: cellular response to interleukin-4 (34)
